Organism: Mus musculus
Source: Enrichr library MGI Mammalian Phenotype 2017
Set type: genes associated with a phenotype

Genes (42):
Akap11 Apoe Arhgef9 Atat1 Bbs4 C12ORF10 Cacna1c Cacna1e Cplx2 Crhbp Csmd1 Ddc Disc1 Drd1 Esr2 Fshr Gpr26 Grn Hcn1 Htr1a Kcnh5 Kif13a L1cam Tbx1 Lrp5
Lrrc7 Lrrtm1 Nlgn3 Npepps Ntrk2 Ophn1 Ppargc1a Prkn Prss12 S100a10 Shank3 Slc6a2 Slc6a3 Snap25 Spred1 Srr Wfs1

Set: MP:0002797 increased thigmotaxis
